# retrograde axonal protein transport

Organism: Homo sapiens
Source: Gene Ontology annotations
Aspect: biological process
Evidence codes: IEA electronic annotation; ISS sequence or structural similarity

The directed movement of proteins along microtubules from the cell periphery toward the cell body in nerve cell axons.

Genes annotated directly (2):
- DLG2 (discs large MAGUK scaffold protein 2): involved in, ISS (occurs in hippocampal neuron; has input UniProtKB:P35436; occurs in hippocampal neuron; has input UniProtKB:Q01097); IEA
- MAP1A (microtubule associated protein 1A): involved in, ISS (occurs in hippocampal neuron; has input UniProtKB:P35436; occurs in hippocampal neuron; has input UniProtKB:Q01097); IEA

Identifier: GO:0099642
Parent terms: is a retrograde axonal transport; is a axo-dendritic protein transport
